16651409-SuppTable5
Homo sapiens, Harmonizome dataset GeneSigDB Published Gene Signatures

Study: PMID:16651409
Link: http://genesigdb.org/genesigdb/signaturedetail.jsp?signatureId=16651409-SuppTable5
Set type: PubMedID
Association: gene-PubMedID associations by PubMedID of publication reporting gene signature
Measurement: association by data aggregation

Genes (1141):
RAB5IF, AP1M1, PI4KA, PTGS1, PNP, CHD1L, CHRNA7, CLIC4, NPTN, BOP1, SEZ6, PSMA2, COL4A4, H1-0, GML, QSOX1, COQ4, AMFR, PPL, PIP5K1C, SOX15, CDK2AP2, KCNJ4, ZPR1, ERCC1,
TULP1, H2BC17, SMARCD2, CUX2, GRIN2D, AZIN1, EIF1AX, CAMK4, MRPS18A, SLC11A1, RAB25, C1QA, REPIN1, TMEM41B, WDR81, TLN1, RDH13, LECT2, VDR, UTP3, SMC3, EGR1, EIF2S2, EIF4B, RPS6KA2,
VDAC2, CCS, STX7, MAPRE3, DOC2B, SPCS1, NFIA, HOXA6, SLC6A8, SLN, GALM, SH3RF1, P2RX7, DNAJB5, PSME2, GABRD, LYRM2, CIP2A, APOBEC2, FOXRED1, CDK11B, SUCLG1, ENO1, PLEKHB2, SGPL1,
FST, EVL, MCL1, DPH5, ABCC8, MASP2, MAL, G6PC1, ATXN7L3B, CCK, ITGA7, CISH, SLC6A18, SSTR1, IL2RB, PRDX5, RSL1D1, WARS1, GRPEL1, GCH1, ARNT2, ETF1, VPS28, CHRNB1, CITED1,
CDC25C, MRM3, SLC12A5, NDUFS1, FNDC7, FGFR3, GJA3, PTGER1, MYOM1, LAMTOR2, EGLN2, GGH, RIOK3, TALDO1, NTHL1, EEF1D, POU3F1, HNF1A, HOMER3, BUB3, APOA4, IL6ST, DNAJB1, MYO5B, SNRNP40,
TRH, CRYGS, SMTN, EPHA4, ZNRF4, CELF2, EVX1, TSKU, CSK, NUDT16L1, AK1, DCX, MRPS15, PCP4L1, NR1H2, CCR4, KCND3, ZFP28, KRT83, CANT1, CSF3R, ENO3, CAMK2A, MDFI, SLC16A2,
KRTAP6-2, LY6D, TNNC1, GAPDHS, PLEKHA7, CD47, RPRD1B, FGF14, SNORD78, ATP6V0C, NHERF2, KCND1, PACSIN1, MRPS11, TMEM50B, DMRTB1, TCF7L2, RANBP10, SLC3A1, SMARCC1, SEH1L, DCTPP1, DDX21, HAGH, SEC62,
DPEP3, PSMD13, PAFAH1B2, SAE1, ADCY9, JAGN1, CERK, DNAI4, MYORG, KCNK4, SERPINF2, CXCL1, PDZD11, DDA1, DNAJC8, RTF2, WRNIP1, MRPS18B, GGCT, HRC, PCP2, FOXO3, UQCR11, HSPA5, CD4,
CKM, CDS2, ATP1B1, BCL2L10, PELO, CLTA, SLCO5A1, PCP4, RAD54L, PPIE, OR10J5, NFATC3, DNAJB8, COMTD1, SLC5A11, RPL7, NAB2, HADHB, PRKAR1B, PIM1, PIK3C3, HOXD10, YY1, TOR1AIP2, XPNPEP1,
PEX2, HPS1, ZSCAN21, ALPL, COPE, CLCN3, HSPH1, TCF7L1, HRH2, ZIC2, DYRK1A, C8G, SYNGR4, MANF, NAA80, APBA2, APLP2, LMAN1, TNNC2, SACM1L, CRMP1, VWF, AP3M1, MAP2K7, RGS16,
RUNX2, XBP1, UBA3, PKLR, SPRR2B, FYRD1, SACK1E, FMC1, FUT2, HIC1, FZD9, ATG7, PXK, WNT4, TMEM208, FAM3C, PHETA1, SEMA5B, ZNF703, SMIM20, FAAP20, BUB1, DNAJB2, ROR2, STIP1,
AFG2A, CBX2, SELENOV, RBBP9, USP7, KRT81, FBXW7, PLET1, EIF3D, EIF6, PSMG3, FOLR1, COPRS, INPP5A, ENTPD4, MED24, EPB41L4A, PDHA1, TCAP, LORICRIN, CBLIF, PKM, CIAO2A, OTOG, NUDT4,
NFIC, RACGAP1, COL9A1, GHRL, ACR, ADCY2, SERPIND1, COMMD7, SPINT2, GRINA, BAAT, CCT4, SYNE4, TSPAN9, DCUN1D5, ACTL6A, CX3CR1, PPM1G, HLTF, FASTK, GLG1, PSMB4, SSBP4, MRPL41, SEC23IP,
CSF2RB, P2RX6, HR, GRIN1, ERO1B, FHL2, DCPS, TPM3, GPC1, MYOZ1, TAX1BP3, LEF1, CFC1, GPCPD1, CCNG2, EIF2S1, ADSS2, GPR132, TSC1, MELTF, PARP2, TXNDC9, RERE, AGRN, MIEN1,
JUN, CACNG2, ATP8B1, METTL8, MPDZ, UBQLN1, RCC2, MCAM, LTK, TPSB2, CHRNE, TUBB2A, NID2, CDK5RAP3, NUDCD3, BLTP2, OXT, PTDSS1, USP18, ADORA2A, KRT32, PPM1B, RTKN, MAGEB3, PLG,
SIAH2, TRIB3, TNFRSF1A, TWIST2, SLU7, TNFRSF9, MMS19, KIFC2, FGGY, VPS54, IFT27, DAP, PRF1, KLC4, SQOR, KNOP1, TXNRD2, DLX6-AS1, DERL2, VMA12, IDI1, SEMA6C, GNAO1, SCP2, POLK,
ADAM5, AP3S2, YARS1, RHOD, APC2, GUCY2EP, ZFHX4, IFITM3, PITX3, LY6G6C, EMID1, CMTM6, PDE6D, SRCAP, BAIAP2, HES2, KRTDAP, CYP4A22, MPZ, IARS2, COPS7A, PHLDA3, KRT14, TAX1BP1, FDXR,
GLB1L, MYL6B, RUNDC3A, USP10, KCNJ11, PICK1, WNT3A, GNG12, PCYT1A, FLNB, FUT8, CLP1, LPIN1, ARL5A, RPS29, EIF3E, SPINK4, KRT2, HAS3, CALM2, DCC, VNN1, FOXC2, TXNIP, MECOM,
PTK7, BCL2L13, GOSR2, DDIT4, SUMO1, KCNQ1, AANAT, EIF4A2, ORC6, RAP1GDS1, LFNG, USP21, HTR7, PPFIBP2, FAM32A, NFU1, GLRX3, PRELID3B, CCL1, NDUFV1, SMS, PCDHA1, THRA, YIPF5, HSPB2,
ZNF821, KRT84, PNPO, PPP1R17, FGD3, MAPK8IP1, NKX2-8, CHPT1, SELENOF, ITLN1, CS, D2HGDH, GTSE1, SERPING1, RPL37, BBS9, DNAJC19, PSMD4, STAG3, EEF2, MRPS10, NFATC2, F8A1, JMJD8, SEC13,
FGF3, SSR2, BMPR2, UNC50, CHFR, TRAFD1, DHX16, VAMP7, GFRA2, ANKZF1, ZFP30, PTPN5, PAFAH1B3, MYDGF, TBK1, IK, RAN, EIF2D, DLGAP4, GAMT, CACYBP, KAT7, NGEF, SRY, HDC,
PSMA7, IPO4, RPL10A, HSPA4, PRRT1, AQP8, ATP7B, GRHPR, PTPRU, EIF4E2, CHCHD10, KDM5B, TRAPPC4, PDK4, SEC61B, BCAN, RASAL1, PTPRVP, PPP3R1, RAD51B, NDUFB6, CCDC117, GPD2, CACNA1A, OR4E2,
NOCT, TM2D2, SLC39A1, MYL1, PTAFR, TH, MAP2K3, GNB2, CXorf38, PRKCG, UGDH, HARS1, YBX3, SH3PXD2A, MGLL, CDV3, TPSAB1, CRIP2, STAT6, SLC3A2, GSTM3, CAPZA1, HTR4, NMI, ALDH3A1,
SEC22B, CENPC, ACADS, IL13, PDE1B, TOP3A, ATG2A, PPP2R3C, DNAJB11, CLCN1, JOSD1, SF3A3, HSD17B4, ZFP36L2, FEZ1, HOXB5, NCOA4, ST6GALNAC4, EPN1, LDB3, ASIC2, DPYSL2, PCGF2, PSMB6, PADI1,
PLP1, MRPS28, TPP2, UBE2Z, USP8, DDX54, SLC39A4, ITGB3, NAA38, LAMA1, PPT2, RPN1, HSPE1, FGF17, SPAG7, NR1D1, GJB6, PITX1, MAP1S, PPAT, AAMP, VMA22, NDUFB4, SLC34A2, NR1I3,
VEGFD, SMYD2, FOXH1, ANXA5, STXBP2, EGFR, ICMT, POLDIP3, CHGA, EDF1, FOXM1, TEX2, PRKAB1, SRSF2, CEP250, LHX1, TMED10, GFAP, TUB, STK16, CD302, MAS1, TMEM218, PKP2, SMIM14,
POLR1B, PPRC1, ACVR2B, SLC35E1, GABRG3, USP2, EMG1, ATOH7, CLN6, MYBBP1A, ADAM7, HAUS6, CIDEA, MZF1, HSPA14, UTRN, CHMP7, MLLT3, COL5A1, EPHA2, NFKB1, KDM6A, TMEM9B, ERF, NYNRIN,
HSPA1B, PRM3, ATP5F1D, WIZ, ERRFI1, ATOH1, SLC6A13, CASP14, EPAS1, MTMR14, PECAM1, SERPINA1, SOX4, FOXK1, SLC35B2, ZMIZ2, BPIFA2, RNF19B, F2, NPAS1, ITPA, CRCP, SMYD1, BACC1, CUL4A,
LPP, AQP2, MYRF, NDN, SAPCD1, EPOP, YIPF1, MKRN1, MYT1, CSN3, UTS2R, RXYLT1, MAPT, SGF29, TM9SF2, GABPA, S1PR2, NTSR1, ETNK1, QKI, GRWD1, SBDS, HLA-A, FUT1, GSR,
PHYH, JUNB, APOH, CELF1, TANK, SERP1, DUSP6, POLR2E, SARS2, PGAM1, MVK, DLG4, DVL2, NKX3-2, ACP3, MYL6, FBLN1, PAX5, NSMCE3, CTNNB1, AAAS, CTSC, ZNRF1, CA4, KCNK7,
VCAN, BKGD, RRS1, PSPC1, FLOT1, CRHR2, DHPS, DNAJC1, MAP6, SLC6A2, ZBTB16, IRF2BP1, C1QTNF1, PRPF6, NTSR2, ZNF706, IMPDH2, TRIM27, TGFB3, ATP5PB, APEX1, CDH4, CRYL1, BMP1, PSAP,
DIAPH1, VASP, ERP29, MAFA, SACK1H, PYCR2, EIF3C, SDHB, BEX1, CCDC28B, HSP90B1, LCT, ZP1, POLR2G, ATP6V1A, RABAC1, KLK4, NPAS2, AXIN2, TSSK2, LINGO4, ANXA2, ARFRP1, RGS19, MRPL4,
KIAA0930, CDC42, POLR1C, GYG1, PLCG1, REX1BD, GNRH1, SNTA1, ISCA1, PHOX2A, DEFB1, MRPL2, TBCB, PEX11A, RNF14, ERBB4, NMUR1, LMAN2, MARK2, CIDEB, IPO5, B2M, ZBED3, MAP2K1, CTC1,
FOXK2, AASS, ABAT, IGF2, CLCNKA, SRP14, RXRA, CAPN9, ITGB1BP1, FDPS, ATF3, UOX, RARG, SSX2IP, SNORC, SPRR2D, VCAM1, IDE, EMC8, MCFD2, BAG6, ZDHHC9, FER, KCNK2, TRPM1,
ATP2A3, MIS18BP1, HSPG2, ANKRD46, ZNF277, LIN7B, ASIP, MRPL54, MAFF, MATK, PDIA6, RABGGTB, SNRPD3, KCMF1, ANK3, HIP1R, SWI5, FANCC, LBP, TMEM123, TEAD4, RNASET2, KLK3, NPHP1, COL18A1,
GLRB, FASTKD4, XPR1, PSMD3, ST6GAL1, WWC1, RBMX, HOXD4, POLR1A, GNAQ, RAD17, MIDN, CREB3L1, ANGPTL4, SYTL4, GMIP, KIAA1191, CNN1, SOAT2, HTATIP2, DHODH, DBN1, TYRO3, RMDN3, CCDC86,
SAR1A, EDN2, ZNF787, ZNF32, AGPAT1, TKT, KCNC1, ADGRB1, TCEA2, FAU, NADK, STMN4, GHRH, ATG14, ERCC3, ATP2A2, SOX13, CXCL2, ORMDL3, TPO, VAMP3, CRELD2, LRP5, ROGDI, ATP6V0D1,
APOM, LAMC2, H1-9P, DKK3, EIF4EBP1, OR2C1, XIRP1, PARD6A, GPC4, BCAP31, SOCS3, ZC3H3, SLC7A3, SLC31A1, HRK, ITGA5, S100A5, GCGR, FLII, HOXD13, CPSF3, TMEM229B, KHDC1L, SPRY4, EPHB6,
TRIM25, MOGS, DIDO1, APRT, QARS, SETD3, DRC5, SLC9B2, FLT3, TARS1, FOXB2, PSMC2, TMEM222, PRX, ACRBP, EDA, INTS11, ETFB, ACKR5, CLPTM1L, FADD, GATA6, SUPT4H1, RRAGA, ECT2,
NDP, TMED2, GUK1, AIMP1, ATP7A, CACNA2D3, DDR2, XRCC1, SPTLC1, ARPC1A, HTR5A, CRLF1, GUCA2B, S100A3, TENM2, CDKN2A, SRA1, ARF4, POU2F1, NME1, CUBN, GTF3A, MCCC1, ZBTB20, EFNA2,
COL26A1, PTPRR, CILP2, WDR26, SEC23B, SORBS3, MXD4, ZBTB22, SLC35E4, SMU1, PFKFB3, TTC4, CMAS, SLK, LONP1, R3HCC1, USP15, SLC27A5, ADA, TRIM46, LCOR, IFI16, MIOX, FRMD8, ARL4A,
CAVIN1, CASP2, KIF20A, DALRD3, ARL4D, NOTCH2, PTEN, ALX3, JUND, PREPL, IFNAR2, CNOT4, DYNLL2, ATP5F1C, KARS1, WNK1, VIPR2, COX16, H1-10, VKORC1, IKZF4, ARHGEF2, CXCL12, OVGP1, DGAT1,
GCAT, STOM, PMPCA, GDI1, NME3, DLK1, H1-2, RBM48, NDE1, SEMA6B, PRPSAP2, DR1, HADH, FGF4, DGUOK, MNAT1, CREBBP, EIF4EBP2, SGCA, MSX1, IKZF2, DNAJC3, GAS6, BTF3, DNMT3B,
IGFBPL1, DNM1, SLC52A1, HEXA, BBLN, CCT3, PLA2G4F, NDUFA12, RAP2B, ZNF622, BCL2, PLA2G10, PTGDS, FSHR, SIN3B, BLMH, SMAP1, ERCC5, SCN1B, MRPS22, PDLIM7, RAB31, SPIN1, BCL2L11, SSTR5,
KRT18, CLIC3, PTK2B, CYP11A1, ESR1, CYTH3, KRT72, IKBKG, MRPL13, NCS1, SURF2, NEO1, MDH1, WNT5B, UBE2T, CA5A, C18orf32, MAP1LC3B, MAT2B, GNAS-AS1, CCKBR, NUP93, MNT, DNAJC11, PLAC1,
SDC1, SCT, FAM171A1, MLLT1, NEK9, TRIAP1, LEP, KLF10, COPG1, PRODH2, PLXNB2, TUBB2B, RHO, KIFC1, EBF2, OAT
